LATS1 (large tumor suppressor kinase 1)
Homo sapiens, PTMsigDB

Category: kinase substrate sites curated by PhosphoSitePlus

Substrates and sites (14):
- AMOT (angiomotin): S175
- CDC26 (cell division cycle 26): T7
- INCENP (inner centromere protein): S894
- KIF23 (kinesin family member 23): S814; S716
- LATS1 (large tumor suppressor kinase 1): S674; S909; S1049
- MAP3K11 (mitogen-activated protein kinase kinase kinase 11): T477
- MTF1 (metal regulatory transcription factor 1): S152
- PRPS1 (phosphoribosyl pyrophosphate synthetase 1): S285
- PRPS2 (phosphoribosyl pyrophosphate synthetase 2): T285
- RAF1 (Raf-1 proto-oncogene, serine/threonine kinase): S259
- RPTOR (regulatory associated protein of MTOR complex 1): S606
- SASH1 (SAM and SH3 domain containing 1): S407
- WWTR1 (WW domain containing transcription regulator 1): S89
- YAP1 (Yes1 associated transcriptional regulator): S61; S127; S109; S61; S109; S127; S164; S381
